Organism: Rattus norvegicus
Source: Rat Genome Database disease ontology annotations
Further genes annotated only to more specific terms: 6403
Evidence codes: IEP expression pattern; ISO sequence orthology; ISS sequence or structural similarity

Genes annotated directly (177):
- Abcd4: ISO from ClinVar PMID:28492532
- Acadm: ISO from ClinVar PMID:20434380
- Acads: ISO from ClinVar PMID:19800078
- Acadsb: ISO from ClinVar PMID:28492532
- Acbd5: ISO from ClinVar PMID:23105016
- Acp5: ISO from ClinVar PMID:25741868
- Acta2: ISO from ClinVar PMID:25741868
- Adarb1: ISO from ClinVar PMID:25741868
- Ahcy: ISO from ClinVar PMID:19177456
- Alb (albumin): ISO from CTD PMID:15923801
- Aldh5a1: ISO from ClinVar PMID:25741868
- Aldh7a1: ISO from ClinVar PMID:16199547
- Alg1: ISO from ClinVar PMID:17576681
- App: ISO from CTD PMID:11800653
- Arhgef9 (Cdc42 guanine nucleotide exchange factor 9): ISO from ClinVar PMID:25741868
- Arv1: ISO from ClinVar PMID:25741868
- Arx: ISO from ClinVar PMID:25741868
- Asxl1 (ASXL transcriptional regulator 1): ISO from ClinVar PMID:16412590
- Atp1a2: ISO from ClinVar PMID:28492532
- Atp6v1a: ISO from ClinVar PMID:25741868
- Atp7b: ISO from ClinVar PMID:18373411
- Bcs1l: ISO from ClinVar PMID:25741868
- Braf: ISO from ClinVar PMID:17704260
- Brat1: ISO from ClinVar PMID:22279524
- Cacna1a: ISO from ClinVar PMID:23934111
- Cacna1g: ISO from ClinVar PMID:25741868
- Cbs: ISO from ClinVar PMID:10328723
- Cc2d2a: ISO from ClinVar PMID:25741868
- Ccdc88c: ISO from ClinVar PMID:18414213
- Cdh1: ISO from ClinVar PMID:25186627
- Cdk5r1 (cyclin-dependent kinase 5 regulatory subunit 1): ISO from CTD PMID:15665076
- Cdkl5 (cyclin-dependent kinase-like 5): ISO from ClinVar PMID:16199547
- Chat: ISO from ClinVar PMID:25741868
- Chd4: ISO from ClinVar PMID:25741868
- Chd5: ISO from ClinVar PMID:25741868
- Chrnb2: ISO from ClinVar PMID:26467025
- Clcn2: ISO from ClinVar PMID:25741868
- Clpb (ClpB family mitochondrial disaggregase): ISO from ClinVar PMID:16199547
- Cntnap2 (contactin associated protein 2): ISO from ClinVar PMID:28492532
- Col2a1: ISO from ClinVar PMID:17078022
- Col4a1: ISO from ClinVar PMID:17078022
- Col6a1: ISO from ClinVar PMID:20302629
- Col6a2: ISO from ClinVar PMID:17886299
- Coq2: ISO from ClinVar PMID:16400613
- Coq8a: ISO from ClinVar PMID:18414213
- Coro1a: ISO from ClinVar PMID:28492532
- Cp: ISO from CTD PMID:19005224
- Cps1: ISO from ClinVar PMID:25741868
- Cpt2: ISO from OMIM; ISO from ClinVar PMID:10090476
- Csf1r: ISO from ClinVar PMID:23038421
- Ctc1: ISO from CTD PMID:22267198
- Cxcr2: ISO from CTD PMID:35961375
- Dars2: ISO from ClinVar PMID:17384640
- Diaph1: ISO from ClinVar PMID:28492532
- Dlat: ISO from ClinVar PMID:28492532
- Dlg3: ISO from ClinVar PMID:25741868
- Dnm1l (dynamin 1-like): ISO from ClinVar PMID:20696759
- Dync1h1: ISO from ClinVar PMID:22368300
- Emc1: ISO from ClinVar PMID:25741868
- Eno2: disease progression, ISO PMID:20847541
- Erf: ISO from ClinVar PMID:25741868
- Fbxl4: ISO from ClinVar PMID:23993193
- Foxg1: ISO from ClinVar PMID:19564653
- Gabra1 (gamma-aminobutyric acid type A receptor subunit alpha 1): ISO from ClinVar PMID:25741868
- Gabrb2: ISO from ClinVar PMID:25741868
- Gba1: ISO from ClinVar PMID:10079102
- Gbe1: ISO from ClinVar PMID:25741868
- Gjb2: ISO from ClinVar PMID:10204859
- Glb1 (galactosidase, beta 1): ISO from ClinVar PMID:11511921
- Gnao1: ISO from ClinVar PMID:17576681
- Grin1 (glutamate ionotropic receptor NMDA type subunit 1): ISO from ClinVar PMID:25741868
- Gtpbp3: ISO from ClinVar PMID:25741868
- H1f4: ISO from ClinVar PMID:23945933
- Hecw2 (HECT, C2 and WW domain containing E3 ubiquitin protein ligase 2): ISO from ClinVar PMID:23545411
- Hexa: ISO from ClinVar PMID:10083731
- Hexb (hexosaminidase subunit beta): ISO from ClinVar PMID:28492532
- Hibch: ISO from ClinVar PMID:17160907
- Hmgcs2: ISO from ClinVar PMID:25741868
- Hnrnpk: ISO from ClinVar PMID:25741868
- Ifnb1: ISO from CTD PMID:8615598
- Ifng: ISO from CTD PMID:18282668
- Il12rb1: ISO from ClinVar PMID:28492532
- Iqsec2: ISO from ClinVar PMID:28492532
- Kcna2: ISO from ClinVar PMID:2533790
- Kcnb1: ISO from ClinVar PMID:25741868
- Kcnq1: ISO from ClinVar PMID:15466642
- Kcnq2: ISO from ClinVar PMID:12742592; ISO from CTD PMID:27602407
- Kcnq3: ISO from ClinVar PMID:28492532
- Kcnt1: ISO from ClinVar PMID:25741868
- Kdm6a: ISO from ClinVar PMID:23076834
- Kmt2a: ISO from ClinVar PMID:25741868
- Lama2: ISO from ClinVar PMID:25741868
- Lamc3: ISO from CTD PMID:21572413
- Lias: ISO from ClinVar PMID:25741868
- Lig3: ISO from ClinVar PMID:25741868
- Lrsam1: ISO from ClinVar PMID:25741868
- Lztr1: ISO from ClinVar PMID:24362817
- Map2k2: ISO from ClinVar PMID:24033266
- Mat1a (methionine adenosyltransferase 1A): ISO from CTD PMID:8770875
- Mdh2: ISO from ClinVar PMID:27989324
- Mecp2: ISO from ClinVar PMID:10577905
- Mipep (mitochondrial intermediate peptidase): ISO from ClinVar PMID:24033266
- Mmut: ISO from ClinVar PMID:25741868
- Mpo: ISO from CTD PMID:23593274
- Mrpl3: ISO from ClinVar PMID:25741868
- Mthfr: ISO from ClinVar PMID:25741868
- Mtm1: ISO from ClinVar PMID:10063835
- Mto1: ISO from ClinVar PMID:22608499
- Nbas: ISO from ClinVar PMID:25741868
- Ndufs4: ISO from CTD PMID:24935635
- Ngly1: ISO from ClinVar PMID:24651605
- Notch3: ISO from ClinVar PMID:11102981
- Nras: ISO from ClinVar PMID:25741868
- Ntng1: ISO from ClinVar PMID:25741868
- Ntrk1: ISO from ClinVar PMID:10982191
- Nup214: ISO from ClinVar PMID:25741868
- Ogg1: ISO from CTD PMID:24075420
- Otc: ISO from CTD PMID:8778603
- Pcdh19: ISO from ClinVar PMID:11736639
- Pdha1: ISO from ClinVar PMID:17043409
- Pdhx: ISO from ClinVar PMID:28492532
- Pigo (phosphatidylinositol glycan anchor biosynthesis, class O): ISO from ClinVar PMID:28492532
- Pms2: ISO from ClinVar PMID:28492532
- Pnpo: ISO from ClinVar PMID:19759001
- Polg: ISO from ClinVar PMID:12210792
- Ppp2r1a: ISO from ClinVar PMID:28492532
- Ppp2r2b: ISO PMID:21471219
- Ppp2r5d: ISO from ClinVar PMID:25741868
- Prkar1a (protein kinase cAMP-dependent type I regulatory subunit alpha): ISO from ClinVar PMID:21651393
- Prss12: ISO from ClinVar PMID:25741868
- Pten: ISS from MouseDO
- Rcc1: ISO from ClinVar PMID:25741868
- Recql4: ISO from ClinVar PMID:12734318
- Rnaset2: ISO from CTD PMID:19525954
- Rusc2 (RUN and SH3 domain containing 2): ISO from ClinVar PMID:25741868
- Ryr1: ISO from ClinVar PMID:25741868
- Ryr3: ISO from ClinVar PMID:10664581
- S100b: disease progression, ISO PMID:20847541
- Satb2: ISO from ClinVar PMID:25741868
- Scn1a: ISO from ClinVar PMID:17347258
- Scn2a: ISO from ClinVar PMID:23935176
- Scn3a: ISO from ClinVar PMID:25741868
- Scn4a: ISO from ClinVar PMID:1310898
- Scn5a: ISO from ClinVar PMID:12106943
- Scn8a: ISO from ClinVar PMID:25741868
- Sco1: ISO from CTD PMID:23345593; ISO from ClinVar PMID:25741868
- Slc1a1: ISO from CTD PMID:22575539
- Slc22a5: ISO from ClinVar PMID:23430869
- Slc6a1: ISO from ClinVar PMID:22495306
- Slc6a4: ISO PMID:21629258
- Slc6a5: ISO from CTD PMID:25480793
- Smchd1: ISO from ClinVar PMID:25741868
- Snap25: ISO from ClinVar PMID:25741868
- Stambp: ISO from CTD PMID:23542699
- Stra6: ISO from ClinVar PMID:19839040
- Stxbp1 (syntaxin binding protein 1): ISO from ClinVar PMID:18414213
- Surf1: ISO from ClinVar PMID:17576681
- Tango2: ISO from ClinVar PMID:25741868
- Tars2: ISO from ClinVar PMID:25741868
- Tcf20 (transcription factor 20): ISO from ClinVar PMID:25741868
- Tgfb1 (transforming growth factor, beta 1): ISO from CTD PMID:29483653
- Th (tyrosine hydroxylase): ISO from CTD PMID:7842013
- Ticam1: ISO from ClinVar PMID:25741868
- Tjp1: IEP PMID:19712057
- Tlk2: ISO from ClinVar PMID:28492532
- Tnfrsf4: ISO from ClinVar PMID:28492532
- Trex1: ISO from CTD PMID:16845398
- Triobp: ISO from ClinVar PMID:24033266
- Tsc1: ISO from CTD PMID:21062901
- Tsc2 (TSC complex subunit 2): ISO from CTD PMID:21062901; ISO from ClinVar PMID:25741868
- Ttn: ISO from ClinVar PMID:25741868
- Tubb4a: ISO from ClinVar PMID:22791712
- Tyms (thymidylate synthetase): ISO from CTD PMID:20714149
- Unc80: ISO from ClinVar PMID:25741868
- Vars2: ISO from ClinVar PMID:12345
- Ywhaz: ISO from ClinVar PMID:25741868
- Zc4h2: ISO from ClinVar PMID:28492532

Genes annotated directly: ISO from ClinVar (33):
- Actb (actin, beta)
- Ash1l (ASH1 like histone lysine methyltransferase)
- Cask (calcium/calmodulin dependent serine protein kinase)
- Chchd4 (coiled-coil-helix-coiled-coil-helix domain containing 4)
- Chd2 (chromodomain helicase DNA binding protein 2)
- Cul4b (cullin 4B)
- Eef1a2 (eukaryotic translation elongation factor 1 alpha 2)
- Grin2d (glutamate ionotropic receptor NMDA type subunit 2D)
- Hivep2 (HIVEP zinc finger 2)
- Hnrnpu (heterogeneous nuclear ribonucleoprotein U)
- Huwe1 (HECT, UBA and WWE domain containing E3 ubiquitin protein ligase 1)
- Intu (inturned planar cell polarity protein)
- Kcna1 (potassium voltage-gated channel subfamily A member 1)
- Med13l (mediator complex subunit 13L)
- mt-Atp6 (ATP synthase 6, mitochondrial)
- mt-Cytb (cytochrome b, mitochondrial)
- Pgap2 (post-GPI attachment to proteins 2)
- Pik3ca (phosphatidylinositol-4,5-bisphosphate 3-kinase, catalytic subunit alpha)
- Polr3b (RNA polymerase III subunit B)
- Porcn (porcupine O-acyltransferase)
- Pura (purine rich element binding protein A)
- Rad54l2 (RAD54 like 2)
- Slc9a1 (solute carrier family 9 member A1)
- Sptan1 (spectrin, alpha, non-erythrocytic 1)
- Stn1 (STN1 subunit of CST complex)
- Taf1 (TATA-box binding protein associated factor 1)
- Tcf4 (transcription factor 4)
- Vps13b (vacuolar protein sorting 13 homolog B)
- Wasf1 (WASP family member 1)
- Wdr45 (WD repeat domain 45)
- Wnt7a (Wnt family member 7A)
- Zfp292 (zinc finger protein 292)
- Zfp711 (zinc finger protein 711)

Disease: brain disease
A central nervous system disease that is located in the brain.
Identifier: DOID:936
Synonyms: brain diseases; brain disorder; brain disorders; central nervous system intracranial disorders; encephalon disease; encephalon diseases
Parent terms: is a central nervous system disease
Child terms with annotated genes: Athabaskan brainstem dysgenesis syndrome (1); diabetic encephalopathy (8); congenital disorder of deglycosylation 2 (1); immunodeficiency 90 (1); neonatal severe encephalopathy with lactic acidosis and brain abnormalities (1); complex cortical dysplasia with other brain malformations (1056); infantile cerebral and cerebellar atrophy with postnatal progressive microcephaly (1); amblyopia (48); brain compression (1); alveolar echinococcosis (5); lymphocytic choriomeningitis (15); hepatic encephalopathy (35); cerebral degeneration (411); cystic echinococcosis (6); disease of mental health (4381); epilepsy (1736); hypothalamic disease (230); encephalomalacia (61); cerebellar disease (513); brain edema (45); movement disease (1518); prion disease (53); cerebrovascular disease (1042); basal ganglia disease (626); Beta-Ureidopropionase Deficiency (1); NEURODEVELOPMENTAL DISORDER WITH DYSMORPHIC FACIES, SLEEP DISTURBANCE, AND BRAIN ABNORMALITIES (1); Brain Death (6); Brain Injuries (302); NEURODEVELOPMENTAL DISORDER WITH DYSMORPHIC FACIES AND SKELETAL AND BRAIN ABNORMALITIES (1); ENCEPHALOPATHY, ACUTE, INFECTION-INDUCED, 9 (2); Pseudo-TORCH Syndrome (3); Leukoencephalopathies (458); NEURODEVELOPMENTAL DISORDER WITH HYPOTONIA, FACIAL DYSMORPHISM, AND BRAIN ABNORMALITIES (1); ENCEPHALOPATHY, ACUTE, INFECTION-INDUCED (HERPES-SPECIFIC), 10 (1); CEREBELLAR ATAXIA, BRAIN ABNORMALITIES, AND CARDIAC CONDUCTION DEFECTS (1); ENCEPHALOPATHY, ACUTE, INFECTION-INDUCED, 3 (1); Mild Encephalitis/Encephalopathy with Reversible Myelin Vacuolization (1); Myopathy, Epilepsy, and Progressive Cerebral Atrophy (1); Colpocephaly (17); Brain Hypoxia (138); hippocampal atrophy (2); Progressive Encephalopathy with Amyotrophy and Optic Atrophy (1); Metabolic Brain Diseases (442); INTELLECTUAL DEVELOPMENTAL DISORDER WITH PAROXYSMAL DYSKINESIA OR SEIZURES (1); Brain Neoplasms (1886); Sepsis-Associated Encephalopathy (8); Progressive Encephalopathy, with or without Lipodystrophy (1); Headache Disorders (106); Central Auditory Diseases (35); Chronic Brain Damage (227); Brain Abscess (3); Progressive Early-Onset Encephalopathy with Episodic Rhabdomyolysis (1); ENCEPHALOPATHY, ACUTE TRANSIENT (1); ENCEPHALOPATHY, ACUTE, INFECTION-INDUCED (HERPES-SPECIFIC),  8 (1); Encephalopathy, acute, infection-induced, 4 (1); intracranial hypertension (7); encephalitis (88); toxocariasis (3)
